# perinuclear endoplasmic reticulum lumen

Organism: Gallus gallus
Source: Gene Ontology annotations
Aspect: cellular component
Evidence codes: IEA electronic annotation

The volume enclosed by the membranes of the perinuclear endoplasmic reticulum.

Genes annotated directly (1):
- CLU (clusterin): located in, IEA

Identifier: GO:0099020
Parent terms: is a endoplasmic reticulum lumen; part of perinuclear endoplasmic reticulum
